Disease: Beckwith-Wiedemann syndrome
Species: Drosophila melanogaster
Database: Alliance of Genome Resources disease annotations
Description: A syndrome characterized by overgrowth (macrosomia), an increased risk of childhood cancer and congenital malformations.
Identifier: DOID:5572
Synonyms: AUTOSOMAL DOMINANT KCNQ1-RELATED DISEASE; BWS; EMG Syndrome; EMG Syndromes; Exomphalos-Macroglossia-Gigantism Syndrome; KCNQ1-RELATED CONDITION
Parent terms: is a chromosomal disease; is a syndrome; is a Multiple Abnormalities
Evidence codes: IEA electronic annotation

Associated genes (1):
- beta-Spec (beta Spectrin): implicated via orthology, IEA based on Sptbn1 (Mmu)
